Organism: Mus musculus
Source: miEAA, GO Annotations indirect mature

microRNAs (3):
- mmu-miR-146a-5p
- mmu-miR-27a-3p
- mmu-miR-27b-3p

microRNA set: negative regulation of peptide hormone secretion (GO:0090278)
